regulation of immune system process (GO:0002682)
Danio rerio, FishEnrichr library GO Biological Process GeneRIF Predicted zscore

Set type: genes predicted for the term from their co-expression with genes already linked to it

Genes (83):
- rac2 (Rac family small GTPase 2)
- tnfb (tumor necrosis factor b (TNF superfamily, member 2))
- wasb (WASP actin nucleation promoting factor b)
- mboat4 (membrane bound O-acyltransferase domain containing 4)
- mmp25b (matrix metallopeptidase 25b)
- traf6 (TNF receptor-associated factor 6)
- stat5a (signal transducer and activator of transcription 5a)
- rpl3 (ribosomal protein L3)
- edem1 (ER degradation enhancing alpha-mannosidase like protein 1)
- grna (granulin a)
- cybb (cytochrome b-245 beta chain)
- xbp1 (X-box binding protein 1)
- irf8 (interferon regulatory factor 8)
- ly86 (lymphocyte antigen 86)
- acd (ACD shelterin complex subunit and telomerase recruitment factor)
- scfd1 (sec1 family domain containing 1)
- zap70 (zeta chain of T cell receptor associated protein kinase 70)
- m6pr (mannose-6-phosphate receptor (cation dependent))
- pdha1b (pyruvate dehydrogenase E1 subunit alpha 1b)
- pmaip1 (phorbol-12-myristate-13-acetate-induced protein 1)
- cd79a (CD79a molecule, immunoglobulin-associated alpha)
- il6r (interleukin 6 receptor)
- tlr20.2 (toll-like receptor 20, tandem duplicate 2)
- polm (polymerase (DNA directed), mu)
- galr1a (galanin receptor 1a)
- klf2b (KLF transcription factor 2b)
- rgs2 (regulator of G protein signaling 2)
- havcr1 (hepatitis A virus cellular receptor 1)
- ptpn6 (protein tyrosine phosphatase non-receptor type 6)
- entpd1 (ectonucleoside triphosphate diphosphohydrolase 1)
- runx3 (RUNX family transcription factor 3)
- hdac9b (histone deacetylase 9b)
- inpp5d (inositol polyphosphate-5-phosphatase D)
- nfkb1 (nuclear factor of kappa light polypeptide gene enhancer in B-cells 1)
- cnr2 (cannabinoid receptor 2)
- cxcl11.1 (C-X-C motif chemokine ligand 11, tandem duplicate 1)
- lyn (LYN proto-oncogene, Src family tyrosine kinase)
- tgfb1b (transforming growth factor, beta 1b)
- lmo2 (LIM domain only 2 (rhombotin-like 1))
- tlr1 (toll-like receptor 1)
- cxcr4b (C-X-C motif chemokine receptor 4b)
- nfkb2 (nuclear factor of kappa light polypeptide gene enhancer in B-cells 2 (p49/p100))
- itpr3 (inositol 1,4,5-trisphosphate receptor, type 3)
- jade1 (jade family PHD finger 1)
- rpl22l1 (ribosomal protein L22-like 1)
- slc7a7 (solute carrier family 7 member 7)
- tlr3 (toll-like receptor 3)
- irf7 (interferon regulatory factor 7)
- dntt (deoxynucleotidyltransferase, terminal)
- swap70b (switching B cell complex subunit SWAP70b)
- mcamb (melanoma cell adhesion molecule b)
- ponzr1 (plac8 onzin related protein 1)
- nol9 (nucleolar protein 9)
- rnpc3 (RNA-binding region (RNP1, RRM) containing 3)
- spi1b (Spi-1 proto-oncogene b)
- dtx4a (deltex 4, E3 ubiquitin ligase a)
- mafba (MAF bZIP transcription factor Ba)
- fignl1 (fidgetin like 1)
- mpeg1.1 (macrophage expressed 1, tandem duplicate 1)
- enpp1 (ectonucleotide pyrophosphatase/phosphodiesterase 1)
- tnfrsf1a (tumor necrosis factor receptor superfamily, member 1a)
- foxo1a (forkhead box O1 a)
- aicda (activation induced cytidine deaminase)
- csnk1da (casein kinase 1, delta a)
- myb (MYB proto-oncogene, transcription factor)
- casr (calcium sensing receptor)
- pth4 (parathyroid hormone 4)
- lrrk2 (leucine-rich repeat kinase 2)
- cxcl11.8 (C-X-C motif chemokine ligand 11, tandem duplicate 8)
- csrnp1a (cysteine and serine rich nuclear protein 1a)
- tlr5a (toll-like receptor 5a)
- cxcr2 (C-X-C motif chemokine receptor 2)
- gcgrb (glucagon receptor b)
- ifi30a (IFI30 lysosomal thiol reductase a)
- sec23a (Sec23 homolog A, coat complex II component)
- ifng1r (interferon gamma related)
- tlr5b (toll-like receptor 5b)
- cdk10 (cyclin dependent kinase 10)
- cbfb (core-binding factor subunit beta)
- fgf1a (fibroblast growth factor 1a)
- tnfa (tumor necrosis factor a (TNF superfamily, member 2))
- npc1 (Niemann-Pick disease, type C1)
- ndufaf7 (NADH:ubiquinone oxidoreductase complex assembly factor 7)
